GO term: regulation of myoblast proliferation
Species: Mus musculus
Database: Gene Ontology annotations
Description: Any process that modulates the frequency, rate or extent of myoblast proliferation.
Identifier: GO:2000291
Parent terms: is a regulation of cell population proliferation
Regulates: regulates myoblast proliferation
Child terms with annotated genes: regulation of cardiac muscle myoblast proliferation (3); positive regulation of myoblast proliferation (13); negative regulation of myoblast proliferation (2)
Aspect: biological process
Evidence codes: IBA biological aspect of ancestor; IDA direct assay; IEA electronic annotation; IMP mutant phenotype; ISO sequence orthology

Genes annotated directly (4):
- Zfp609 (zinc finger protein 609): involved in, IDA PMID:28344082; IEA; ISO
- Klhl41 (kelch-like 41): involved in, IMP PMID:21368295; IBA
- Ankrd2 (ankyrin repeat domain 2): acts upstream of or within, IDA (occurs in myoblast; regulates myoblast proliferation) PMID:18302940; IMP (occurs in myoblast; regulates myoblast proliferation) PMID:18302940
- Neu1 (neuraminidase 1): involved in, ISO

Further genes annotated to more specific terms (15):
Atf2, Csf1r, Gata6, Igf1, Kcna5, Megf10, Meis2, Mstn, Myod1, Pax7, Paxbp1, Pitx2, Ppard, Snhg15, Sox15
